TTC17 (Homo sapiens): relations recorded in curated interaction databases

TTC17 interacts with ACTC1 (BioGRID) [PMID 30890647]; ACVR1 (BIND/HPRD) [PMID 15761153]; ADAM33 (IntAct/BioGRID) [PMID 28514442, 33961781]; BAGE2 (BioGRID) [PMID 33961781]; BICD2 (BioGRID) [PMID 28718761]; BMPR1B (BIND/HPRD) [PMID 15761153]; BRD2 (BioGRID) [PMID 30554943]; BRICD5 (BioGRID) [PMID 33961781]; BTNL2 (BioGRID) [PMID 33961781]; C1orf54 (BioGRID) [PMID 33961781]; CALR3 (BioGRID) [PMID 34079125]; CBLN4 (BioGRID) [PMID 33961781]; CD160 (BioGRID) [PMID 33961781]; CFC1 (BioGRID) [PMID 33961781]; CHRNB2 (BioGRID) [PMID 33961781]; CHRNB4 (BioGRID) [PMID 33961781]; CHRNE (BioGRID) [PMID 33961781]; CLEC12B (BioGRID) [PMID 33961781]; CNOT2 (BioGRID) [PMID 29395067]; CNOT6L (BioGRID) [PMID 29395067]; CNOT9 (BioGRID) [PMID 29395067]; CSTL1 (BioGRID) [PMID 33961781]; CTSS (BioGRID) [PMID 34709727]; CUL4A (BioGRID) [PMID 32235678]; DEFA1 (IntAct/BioGRID) [PMID 28514442].
TTC17 interacts with DEFA1B (IntAct/BioGRID) [PMID 28514442]; DHH (BioGRID) [PMID 33961781]; DNAJB9 (BioGRID) [PMID 33961781]; DNAJC1 (BioGRID) [PMID 33957083]; DNAJC25 (BioGRID) [PMID 33957083]; DNASE1L1 (BioGRID) [PMID 33961781]; DSCAM (IntAct) [PMID 35914814]; ECEL1 (BioGRID) [PMID 33961781]; EGFR (BioGRID) [PMID 35384245]; EGLN3 (IntAct/BioGRID) [PMID 26972000]; ELSPBP1 (BioGRID) [PMID 33961781]; ENPP7 (IntAct/BioGRID) [PMID 28514442]; ESR2 (BioGRID) [PMID 29509190]; FBXO2 (BioGRID) [PMID 33961781]; FBXO6 (BioGRID) [PMID 22268729]; FHIP2B (IntAct) [PMID 34882091]; FIBIN (BioGRID) [PMID 33961781]; FKBP2 (BioGRID) [PMID 33961781]; FKBP8 (BioGRID) [PMID 32877691]; GABRA3 (IntAct/BioGRID) [PMID 28514442, 33961781]; GABRD (IntAct/BioGRID) [PMID 28514442, 33961781]; GABRE (IntAct/BioGRID) [PMID 26186194, 28514442, 33961781]; GARRE1 (BioGRID) [PMID 29395067]; GGH (BioGRID) [PMID 33961781]; GML (BioGRID) [PMID 33961781].
TTC17 interacts with GPIHBP1 (BioGRID) [PMID 33961781]; GRAMD1B (IntAct/BioGRID) [PMID 28514442, 33961781]; H3-4 (IntAct/BioGRID) [PMID 30021884]; HLA-G (BioGRID) [PMID 33961781]; HNRNPL (BioGRID) [PMID 28611215]; HSPA5 (BioGRID) [PMID 33957083]; HTR3A (IntAct/BioGRID) [PMID 28514442, 33961781]; IDS (BioGRID) [PMID 33961781]; IGF1R (IntAct/BioGRID) [PMID 35384245]; IGLL5 (BioGRID) [PMID 33961781]; IL5RA (BioGRID) [PMID 33961781]; IL9R (BioGRID) [PMID 26186194]; KLK15 (BioGRID) [PMID 33961781]; LMAN2L (IntAct/BioGRID) [PMID 28514442]; LRRC31 (BioGRID) [PMID 33005030]; LRRC59 (BioGRID) [PMID 34079125]; LRRTM1 (IntAct/BioGRID) [PMID 28514442]; LY86 (BioGRID) [PMID 33961781]; LYPD4 (BioGRID) [PMID 33961781]; LYZ (BioGRID) [PMID 33961781]; LYZL1 (IntAct/BioGRID) [PMID 28514442, 33961781]; LYZL2 (IntAct/BioGRID) [PMID 28514442, 33961781]; MCOLN3 (IntAct/BioGRID) [PMID 26186194, 28514442, 33961781]; MFAP4 (BioGRID) [PMID 33961781]; MUSK (IntAct/BioGRID) [PMID 35384245].
TTC17 interacts with NAAA (IntAct/BioGRID) [PMID 26186194, 28514442]; NCR3 (BioGRID) [PMID 33961781]; NINL (BioGRID) [PMID 28718761]; OS9 (IntAct/BioGRID) [PMID 28514442, 33961781]; P2RX5 (IntAct/BioGRID) [PMID 28514442, 33961781]; PCDHB11 (IntAct/BioGRID) [PMID 28514442, 33961781]; PDGFRA (BioGRID) [PMID 33961781]; PDIA4 (BioGRID) [PMID 34079125]; PLXDC2 (IntAct/BioGRID) [PMID 28514442]; PPP1CC (BioGRID) [PMID 30344098]; PRG2 (BioGRID) [PMID 33961781]; PTCH1 (IntAct/BioGRID) [PMID 26186194, 28514442, 33961781]; PTPN1 (BioGRID) [PMID 32877691]; PTPRO (BioGRID) [PMID 28675297]; PVRIG (IntAct/BioGRID) [PMID 26186194, 28514442, 33961781]; RAB5C (IntAct/BioGRID) [PMID 26496610]; RHOT2 (BioGRID) [PMID 32877691]; RMDN3 (BioGRID) [PMID 32877691]; RXFP1 (BioGRID) [PMID 33961781]; SCGB2A2 (IntAct/BioGRID) [PMID 28514442, 33961781]; SDF2L1 (BioGRID) [PMID 33961781]; SEC61B (BioGRID) [PMID 34079125]; SEC63 (BioGRID) [PMID 33957083]; SFTPC (BioGRID) [PMID 33961781]; SIRPD (BioGRID) [PMID 33961781].
TTC17 interacts with SMURF1 (BIND/HPRD) [PMID 15761153]; SNX27 (BioGRID) [PMID 34315543]; ST7 (BioGRID) [PMID 29395067]; SYNE3 (BioGRID) [PMID 34079125]; TGOLN2 (BioGRID) [PMID 35696571]; TM2D3 (BioGRID) [PMID 33961781]; TMEM106A (BioGRID) [PMID 33961781]; TMEM106B (BioGRID) [PMID 33545068]; TMEM87A (BioGRID) [PMID 33961781]; TMPRSS13 (BioGRID) [PMID 33961781]; TNFSF13B (IntAct/BioGRID) [PMID 26186194, 28514442, 33961781]; TRGV3 (BioGRID) [PMID 33961781]; YWHAE (IntAct/BioGRID) [PMID 31980649]; ZACN (IntAct/BioGRID) [PMID 28514442].